Organism: Homo sapiens
Source: miEAA, miRPathDB GO Biological process mature

microRNAs (11):
- hsa-miR-125b-1-3p
- hsa-miR-125b-5p
- hsa-miR-204-5p
- hsa-miR-214-3p
- hsa-miR-221-3p
- hsa-miR-222-3p
- hsa-miR-25-3p
- hsa-miR-27a-3p
- hsa-miR-27b-3p
- hsa-miR-34a-5p
- hsa-miR-892b

microRNA set: positive regulation of release of cytochrome c from mitochondria
